ESE1 (AT3G23220)
Arabidopsis thaliana, AGRIS AtRegNet

DAP-seq targets, PMID 27203113 (1346):
4CL1, 4CL8, AAT, ABA1, ABCA4, ABCB12, ABCB29, ABCC4, ABCG12, ABCG16, ABCG21, ABCG31, ABCG40, ABI4, ABI5, ABS2, ACBP2, ACD1, ADS1, ADT4, ADT5, ADT6, AFR, AGL26, AGO2,
AGO3, AGP1, AGP11, AGP23, AGP6, AHL1, AIL5, AK-LYS1, AKINBETA1, ALIS1, AMP1, AMT1;3, AMT1;4, AMT2, AN3, AOX1A, APL, APRR2, APS1, ARA4, ARI8, ARIA, ARO2, ARP6, ARR3,
AS2, ASA1, ASHR2, ASIL2, ASN1, AT-HSFB2B, AT1G01980, AT1G01990, AT1G02110, AT1G02370, AT1G02681, AT1G02810, AT1G03140, AT1G03260, AT1G03320, AT1G03730, AT1G04000, AT1G04360, AT1G04445, AT1G04778, AT1G04930, AT1G05020, AT1G05070, AT1G05135, AT1G05270,
AT1G06980, AT1G07280, AT1G07728, AT1G08315, AT1G09176, AT1G09740, AT1G10350, AT1G10770, AT1G10850, AT1G10990, AT1G11480, AT1G11540, AT1G11930, AT1G12030, AT1G12500, AT1G12630, AT1G13380, AT1G13390, AT1G13670, AT1G13820, AT1G14330, AT1G14780, AT1G14810, AT1G15125, AT1G15230,
AT1G15800, AT1G15830, AT1G15840, AT1G16220, AT1G16310, AT1G16500, AT1G16510, AT1G16870, AT1G17160, AT1G17200, AT1G17640, AT1G17744, AT1G18280, AT1G18680, AT1G19230, AT1G19620, AT1G19900, AT1G20030, AT1G20110, AT1G20290, AT1G20910, AT1G21140, AT1G21500, AT1G21730, AT1G21920,
AT1G22030, AT1G22410, AT1G22540, AT1G22600, AT1G22680, AT1G23040, AT1G23390, AT1G23790, AT1G24350, AT1G25510, AT1G26090, AT1G26100, AT1G27040, AT1G27050, AT1G27090, AT1G27210, AT1G27590, AT1G27710, AT1G27880, AT1G27930, AT1G28390, AT1G29195, AT1G30720, AT1G30780, AT1G31310,
AT1G31335, AT1G32290, AT1G32890, AT1G33110, AT1G33250, AT1G33420, AT1G33840, AT1G34200, AT1G34315, AT1G34405, AT1G34630, AT1G35780, AT1G36395, AT1G37933, AT1G42500, AT1G44191, AT1G44224, AT1G47860, AT1G47900, AT1G48200, AT1G48280, AT1G48560, AT1G48570, AT1G48610, AT1G48750,
AT1G48960, AT1G49580, AT1G49750, AT1G49900, AT1G51310, AT1G51370, AT1G51580, AT1G52087, AT1G52320, AT1G53610, AT1G53620, AT1G53630, AT1G53640, AT1G53645, AT1G53785, AT1G54200, AT1G54215, AT1G55890, AT1G56190, AT1G56500, AT1G56540, AT1G60020, AT1G60200, AT1G61730, AT1G61920,
AT1G62240, AT1G62422, AT1G62970, AT1G63550, AT1G63850, AT1G63980, AT1G64380, AT1G64500, AT1G65070, AT1G65230, AT1G65710, AT1G65760, AT1G65950, AT1G66480, AT1G66890, AT1G67035, AT1G67570, AT1G67590, AT1G67700, AT1G67860, AT1G67865, AT1G68440, AT1G68500, AT1G69070, AT1G70000,
AT1G70220, AT1G70620, AT1G71170, AT1G71280, AT1G71370, AT1G72210, AT1G72800, AT1G73320, AT1G73810, AT1G73885, AT1G75000, AT1G75050, AT1G75550, AT1G75960, AT1G76270, AT1G76600, AT1G77200, AT1G77550, AT1G77855, AT1G78110, AT1G78210, AT1G78265, AT1G78410, AT1G78910, AT1G78995,
AT1G79245, AT1G79420, AT1G79630, AT1G80030, AT1G80130, AT1G80540, AT1G80580, AT1G80610, AT2G01008, AT2G01020, AT2G01023, AT2G01410, AT2G01480, AT2G02061, AT2G04090, AT2G04150, AT2G04190, AT2G04378, AT2G05090, AT2G05580, AT2G05810, AT2G06540, AT2G07716, AT2G07806, AT2G07811,
AT2G08986, AT2G11005, AT2G11110, AT2G11890, AT2G12060, AT2G12930, AT2G12970, AT2G13440, AT2G14350, AT2G15420, AT2G15440, AT2G15580, AT2G15880, AT2G16510, AT2G17110, AT2G17350, AT2G18210, AT2G18620, AT2G18820, AT2G19180, AT2G19572, AT2G20050, AT2G20100, AT2G20110, AT2G20330,
AT2G20350, AT2G20920, AT2G20950, AT2G21190, AT2G22270, AT2G22590, AT2G22600, AT2G23100, AT2G23390, AT2G23672, AT2G24420, AT2G24580, AT2G24945, AT2G25130, AT2G25760, AT2G25800, AT2G26135, AT2G27260, AT2G27310, AT2G27580, AT2G28600, AT2G28780, AT2G28810, AT2G29210, AT2G29970,
AT2G30560, AT2G30620, AT2G31240, AT2G31410, AT2G31460, AT2G31920, AT2G31990, AT2G32415, AT2G32600, AT2G33000, AT2G33550, AT2G33847, AT2G34540, AT2G34810, AT2G34970, AT2G35540, AT2G35570, AT2G35640, AT2G35920, AT2G36026, AT2G36210, AT2G36220, AT2G36950, AT2G37000, AT2G37110,
AT2G37880, AT2G37980, AT2G38070, AT2G38090, AT2G40400, AT2G40640, AT2G40760, AT2G41130, AT2G41225, AT2G41750, AT2G42040, AT2G42770, AT2G43120, AT2G43140, AT2G43460, AT2G43800, AT2G44090, AT2G44940, AT2G45460, AT2G45590, AT2G45630, AT2G45685, AT2G46250, AT2G46490, AT2G46735,
AT2G46900, AT2G46915, AT2G47960, AT2G47970, AT2G48030, AT2G48080, AT3G01085, AT3G01490, AT3G01516, AT3G01630, AT3G01705, AT3G01730, AT3G01750, AT3G02100, AT3G02420, AT3G02740, AT3G02910, AT3G03000, AT3G03160, AT3G03180, AT3G03440, AT3G03550, AT3G03680, AT3G03920, AT3G04140,
AT3G04640, AT3G05570, AT3G06130, AT3G06180, AT3G06390, AT3G06433, AT3G06750, AT3G06780, AT3G07120, AT3G07310, AT3G07565, AT3G07910, AT3G08030, AT3G08630, AT3G08640, AT3G08960, AT3G09000, AT3G09030, AT3G09060, AT3G09160, AT3G09180, AT3G09570, AT3G10040, AT3G10470, AT3G10720,
AT3G11120, AT3G11150, AT3G11420, AT3G11690, AT3G11960, AT3G13432, AT3G13780, AT3G13965, AT3G13980, AT3G14067, AT3G14240, AT3G14480, AT3G14740, AT3G15640, AT3G15780, AT3G16280, AT3G16350, AT3G16510, AT3G16940, AT3G17130, AT3G17150, AT3G17950, AT3G18145, AT3G18230, AT3G18360,
AT3G18950, AT3G19010, AT3G19100, AT3G19320, AT3G19480, AT3G20990, AT3G21215, AT3G21352, AT3G22410, AT3G22800, AT3G23170, AT3G23245, AT3G23450, AT3G23940, AT3G24005, AT3G24480, AT3G25030, AT3G25240, AT3G25577, AT3G25590, AT3G25700, AT3G25840, AT3G26130, AT3G26580, AT3G26700,
AT3G26770, AT3G27330, AT3G27416, AT3G28200, AT3G28330, AT3G28720, AT3G29300, AT3G29776, AT3G30380, AT3G30415, AT3G30849, AT3G32465, AT3G33055, AT3G33058, AT3G33081, AT3G33103, AT3G33575, AT3G41761, AT3G41979, AT3G42660, AT3G43520, AT3G43660, AT3G43830, AT3G44140, AT3G44150,
AT3G44326, AT3G44400, AT3G44950, AT3G45740, AT3G45770, AT3G46280, AT3G48240, AT3G48510, AT3G48620, AT3G48800, AT3G48980, AT3G49210, AT3G49370, AT3G50140, AT3G50790, AT3G51290, AT3G52440, AT3G52605, AT3G52610, AT3G52760, AT3G53560, AT3G53840, AT3G54510, AT3G54630, AT3G55020,
AT3G55690, AT3G55700, AT3G55840, AT3G57210, AT3G57220, AT3G57500, AT3G57830, AT3G57980, AT3G58140, AT3G58470, AT3G58630, AT3G58660, AT3G59068, AT3G60200, AT3G60320, AT3G60410, AT3G60897, AT3G60980, AT3G61020, AT3G61180, AT3G61920, AT3G62000, AT3G62570, AT3G62710, AT3G63390,
AT4G00030, AT4G00130, AT4G01410, AT4G01985, AT4G02100, AT4G02370, AT4G02425, AT4G02820, AT4G02940, AT4G03890, AT4G04340, AT4G04925, AT4G05150, AT4G06700, AT4G07931, AT4G07950, AT4G11040, AT4G11430, AT4G11870, AT4G12050, AT4G12450, AT4G13010, AT4G13040, AT4G13100, AT4G13370,
AT4G13400, AT4G13720, AT4G14301, AT4G15755, AT4G15890, AT4G16070, AT4G16150, AT4G16215, AT4G16563, AT4G16670, AT4G16750, AT4G16790, AT4G16980, AT4G17680, AT4G17790, AT4G18570, AT4G18670, AT4G18920, AT4G19150, AT4G19270, AT4G19740, AT4G19830, AT4G20760, AT4G20830, AT4G21437,
AT4G22020, AT4G23050, AT4G23530, AT4G23870, AT4G24320, AT4G24610, AT4G24760, AT4G24860, AT4G24970, AT4G24977, AT4G25070, AT4G25170, AT4G25390, AT4G25410, AT4G25585, AT4G25730, AT4G25885, AT4G26480, AT4G26830, AT4G27350, AT4G27585, AT4G28020, AT4G28100, AT4G29020, AT4G29240,
AT4G29640, AT4G30370, AT4G31010, AT4G31250, AT4G31890, AT4G32030, AT4G32220, AT4G32460, AT4G32800, AT4G33970, AT4G34265, AT4G34310, AT4G35240, AT4G36210, AT4G36420, AT4G36750, AT4G36988, AT4G37900, AT4G38040, AT4G38120, AT4G38200, AT4G38552, AT4G38710, AT4G38760, AT4G39240,
AT4G39955, AT5G01790, AT5G01880, AT5G02590, AT5G02850, AT5G02970, AT5G03140, AT5G03380, AT5G03660, AT5G04170, AT5G04480, AT5G04760, AT5G04970, AT5G05090, AT5G05250, AT5G06180, AT5G06280, AT5G06380, AT5G06700, AT5G07650, AT5G09560, AT5G09850, AT5G09976, AT5G10130, AT5G10340,
AT5G11350, AT5G11550, AT5G12930, AT5G13100, AT5G13340, AT5G13760, AT5G14230, AT5G14440, AT5G14690, AT5G14720, AT5G14730, AT5G15050, AT5G16235, AT5G16740, AT5G16860, AT5G17040, AT5G17070, AT5G17350, AT5G17780, AT5G19050, AT5G19090, AT5G19290, AT5G19300, AT5G19900, AT5G20000,
AT5G20200, AT5G21020, AT5G21280, AT5G22850, AT5G22870, AT5G23100, AT5G23250, AT5G23575, AT5G23700, AT5G24000, AT5G24430, AT5G24580, AT5G25070, AT5G25800, AT5G25940, AT5G26622, AT5G26960, AT5G27330, AT5G27690, AT5G27980, AT5G27990, AT5G28237, AT5G31804, AT5G32569, AT5G32925,
AT5G33230, AT5G34829, AT5G35170, AT5G35660, AT5G35970, AT5G36210, AT5G37445, AT5G38300, AT5G39785, AT5G40150, AT5G41130, AT5G41400, AT5G41940, AT5G42250, AT5G43020, AT5G44060, AT5G44260, AT5G44570, AT5G44680, AT5G46730, AT5G47090, AT5G47550, AT5G49060, AT5G49138, AT5G49840,
AT5G50000, AT5G50360, AT5G50780, AT5G50860, AT5G51440, AT5G52660, AT5G53440, AT5G53800, AT5G53880, AT5G54100, AT5G54540, AT5G55040, AT5G55060, AT5G55210, AT5G55580, AT5G55610, AT5G55893, AT5G56890, AT5G57080, AT5G57710, AT5G57770, AT5G58520, AT5G58900, AT5G59070, AT5G59770,
AT5G60460, AT5G60800, AT5G61412, AT5G61560, AT5G62080, AT5G62210, AT5G62560, AT5G62650, AT5G62720, AT5G64090, AT5G64230, AT5G64320, AT5G64420, AT5G64430, AT5G65300, AT5G65340, AT5G65620, AT5G65920, AT5G65990, AT5G66560, AT5G66770, AT5G66810, AT5G67000, AT5G67010, AT5G67020,
AT5G67170, AT5G67290, AT5G67411, AT5G67510, AT5G67550, ATB' ALPHA, ATCHX8, ATH9, ATHB13, ATL5, ATL8, ATPMEPCRC, ATRER1C1, ATRPAC42, ATS1, ATZW10, AUF1, B73, BAG1, BAG3, BAP2, BBX18, BEL10, BEN1, BGAL10,
BGAL8, BLH2, BLH4, BOA, BOP2, BRXL4, BSK1, BSK11, BSL2, BTS, BZIP60, BZR1, CALS1, CAO, CASP3, CAT6, CBF1, CBF2, CCB3, CCD8, CCR1, CCS, CDC48C, CEJ1, CHR11,
CHR42, CID11, CIL, CINV1, CIPK16, CIPK18, CIPK22, CIPK4, CIPK5, CIPK7, CKX2, CKX3, CKX4, CKX7, CLC-E, CLE17, CLH1, CLT3, CNGC18, COL5, CP33, cpHsc70-1, CPK9, CPNIFS, CR88,
CRF1, CSDP1, CSLC12, CSLD4, CSLE1, CSN6A, CTR1, CUC2, CUL4, CXE17, CYCD2;1, CYCD5;1, CYP38, CYP705A2, CYP71A26, CYP71B21, CYP735A2, CYP77A5P, CYP78A7, CYP81D3, CYP81D5, CYP97B3, DAA1, ddf2, DEAR2,
DEAR3, DGK7, DIM1B, DIN10, DIN11, DJ1F, DOF2.4, DOF4.7, DOT1, DPA4, DREB1A, E1 ALPHA, E2F3, ECI1, EDA8, EDA9, EDL3, EDS16, EICBP.B, EIF2, EIF4B2, EIF4G, eIFiso4G2, ELC-Like, ELF7,
ELO3, EMB1135, emb1796, EMB2219, emb2731, EMB2820, EMB3003, EMB3131, EMB3135, EMB3143, ENODL17, ENODL19, ERCC1, ERF-1, ERF12, ERF14, ERF38, ERF4, ERF6, ERF8, EXO70B2, EXO70D3, EXP3, EXPA12, EXPA14,
EXPA4, EXPA5, FAC1, FAD3, FBA4, FBH4, FBL17, FCA, FH4, FH6, FIP1, FOLT1, FRB1, FRI, FTRA1, G1, G6PD4, GA3OX4, GAE6, GAI, GAMMA-TIP, GAPCP-2, GATA1, GATA12, GATA16,
GATL6, GATL7, GDPD4, GDU4, GH9B13, GH9C2, GIK, GLDH, GLIP3, GLK2, GLT1, GP ALPHA 1, GPAT5, GPAT6, GPP1, GPT1, GR, GRP2, GRP23, GRP5, GRP7, GSL05, GSL09, GSL1, GT18,
GTE7, HA5, HAG1, HAM1, HAM2, HAM3, HAT22, HAT9, HB22, HB25, HB28, HB34, HB5, HB6, HBP5, HCD1, HCF243, HDA9, HEC1, HEC2, HEC3, HIT3, HKL1, HKL3, HMA5,
HMT-1, HOG1, HON5, HOS3-1, HPL1, HRD, HSD3, HSF4, HVA22K, IAR4, IBH1, IBR10, ICK3, ICK6, IDD12, IGMT1, IMD1, IMD3, IMS1, INT2, IPT4, IQD22, IQD24, iqd8, IRE1A,
IRX15-L, JAZ12, JAZ6, JMJD5, JP630, KAK, KCS2, KDTA, KNAT3, KNAT4, KT5, LAC10, LAC5, LACS6, LARP1c, LAS, LBD11, LBD20, LBD4, LCR66, LGO, LIL3:1, LINC4, LOB, LOH1,
LPA3, LPPbeta, LRP1, LRX3, LSH1, LSP1, LSU2, LSU3, LTA2, LUL4, LYK5, LZF1, MAMI, MBD9, MC2, MCM4, MED22B, MEE23, MEE44, MEE9, MGL, MGT4, MIF2, Mik, MIZ1,
MKS1, MPK6, MPPBETA, MRPL11, MS5, MSL5, mtLPD2, MTO1, MTO2, MUTE, MYB0, MYB73, MYBL2, NAC052, NAC075, NADP-ME4, NAGK, NAM, NCED9, NDL1, NDT1, NEF1, NF-YC13, NF-YC2, NF-YC6,
NF-YC7, NFU2, NIA2, NIP6;1, NIR1, NIT4, NPR1, NPX1, NRT1.1, NRT2.7, NS1, NST-K1, NTRA, NTRB, NUDX1, NUP1, OBP4, OFP1, OFP12, OFP15, OFP7, OPS, ORA47, ORA59, OSM34,
OTP43, PAA1, PAB3, PAB8, PAC, PAD4, PAM68, PAP23, PARG2, PARVUS, PCFS4, PCK1, PCN, PDCB4, PDE331, PDE334, PDS1, PDX1.2, PDX2, PERK13, PERK14, PERK5, PERK9, PFA-DSP4, PGDH,
PHB4, PHOT1, Phox4, PHT3;1, PHT4;3, PID, PIF4, PIL5, PIN1, PIN4, PIP2E, PLDGAMMA2, PLDP2, PLP8, PLP9, PLSP1, PMAT2, PME1, PME3, PME38, PP2-B1, PP2-B11, PP2C5, pPLAIIIbeta, PRA1.B1,
PRA1.E, PREP1, PRF3, PRL1, PRMT10, PRORP2, PSAD-2, PSAH-1, PSBP-1, PSBP-2, PSD3, PTAC13, PTAC17, PTP1, PUP4, PXY, PYL13, PYL7, PYRB, RAB28, RALFL22, RAP2.1, RAP2.10, RAP2.6, RAP2.9,
RAPTOR1, RAPTOR2, RBE, RBL1, RBP45B, RBP47C, RBP47C', RCF3, REF6, RHA3A, RHA3B, RHL2, RLP23, ROH1, ROP9, ROPGEF12, ROS3, RP1, RPA32B, RPL, RPL3B, RPSAb, RPT2a, RPT6A, RSR4,
RSW10, RSZ22, RUS1, SADHU5-2, SAR1, SAUR21, SCO2, SCO3, SCR, SDH2-1, SDH2-2, SEC5A, SERAT2;1, SHW1, SIRANBP, SK20, SKOR, SLD1, SLP2, SMT3, SOB3, SOS5, SP1L4, SPA1, SPL8,
SPP, SPPL5, SQE2, SR1, SRP3, SRS6, STN8, STP12, STY2, STY8, SUC1, SULTR1;2, SUS2, SUVR4, SWI3C, SYN1, SYNC1, TAAC, TAF12, TAF15b, TAPX, TBL27, TBL45, TCP11, TCP14,
TCP3, TCP4, TCP8, TCP9, TIC110, Tic22-IV, TINY2, TLP-3, TLP11, TLP9, TMT3, tny, TOC159, TOM22-V, TRM25, TT4, TT5, TTA1, U11/U12-31K, UBC19, UBC9, UBP18, UDG4, UGE2, UGT78D3,
UGT89B1, UMAMIT11, UMAMIT2, UMAMIT46, UNE10, UNE17, UXS1, VCR, VLN4, WDR5a, WOX12, WRKY14, WRKY15, WRKY28, WRKY57, WRKY7, XK-2, XTH24, Y14, YUC6, ZEU1
